Gene list: Giant platelet syndrome
Species: Homo sapiens
Database: Enrichr library Rare Diseases GeneRIF Gene Lists
Set type: genes associated with a disease
Resource: https://www.ncbi.nlm.nih.gov/gene/about-generif

Genes (20):
- STIM1 (stromal interaction molecule 1)
- FBLN1 (fibulin 1)
- LAMB1 (laminin subunit beta 1)
- THBS1 (thrombospondin 1)
- TUBB1 (tubulin beta 1 class VI)
- FGG (fibrinogen gamma chain)
- CD9 (CD9 molecule)
- MPL (MPL proto-oncogene, thrombopoietin receptor)
- MYH9 (myosin heavy chain 9)
- ABCA1 (ATP binding cassette subfamily A member 1)
- GATA1 (GATA binding protein 1)
- GP9 (glycoprotein IX platelet)
- GP1BA (glycoprotein Ib platelet subunit alpha)
- LGALS8 (galectin 8)
- ITGB3 (integrin subunit beta 3)
- GP1BB (glycoprotein Ib platelet subunit beta)
- VWF (von Willebrand factor)
- FLNA (filamin A)
- NDE1 (nudE neurodevelopment protein 1)
- GP5 (glycoprotein V platelet)
